Effector Th2-like cell, Esophagus
Homo sapiens, CellMarker 2.0

Papers: Single-cell RNA sequencing identifies inflammatory tissue T cells in eosinophilic esophagitis. The Journal of clinical investigation 2019 (PMID 30958799)
Tissue: Esophagus
Condition: normal

Marker genes (1):
- GATA3 (GATA binding protein 3): experiment (PMID 30958799)
